Organism: Caenorhabditis elegans
Source: WormBase anatomy annotations

Genes expressed here (369):
- unc-41: WBPaper00041308 | enriched, WBPaper00029359
- glr-1: WBPaper00006434; WBPaper00025079; WBPaper00041360 | enriched, WBPaper00037950
- oig-2: WBPaper00027076; WBPaper00038444
- unc-33: WBPaper00026866 | enriched, WBPaper00029359
- cah-4: WBPaper00035094
- unc-43: WBPaper00003765 | enriched, WBPaper00029359
- sup-1: WBPaper00041593
- cah-3: WBPaper00038260 | enriched, WBPaper00037950
- kqt-3: uncertain, WBPaper00025059
- lin-12: WBPaper00041920 | partial, WBPaper00002277
- hex-1: WBPaper00030867 | enriched, WBPaper00029359
- mab-10: WBPaper00040121
- hmgr-1: WBPaper00045369
- sax-2: WBPaper00024477
- zipt-7.1: WBPaper00025129 | enriched, WBPaper00029359
- uggt-1: WBPaper00031857; WBPaper00040397; WBPaper00060116 | enriched, WBPaper00029359
- spas-1: WBPaper00053032
- drn-1: WBPaper00041405; WBPaper00061878 | enriched, WBPaper00037950
- rhr-2: WBPaper00049246
- arrd-17: WBPaper00040739
- nmgp-1: WBPaper00062210
- vab-7: WBPaper00029055 | partial, WBPaper00005153
- unc-38: WBPaper00027089; WBPaper00027091
- alg-1: WBPaper00040911 | enriched, WBPaper00029359
- ifp-1: WBPaper00053796
- ncr-2: WBPaper00030885
- ina-1 (Integrin alpha ina-1): WBPaper00057276
- pkc-2: WBPaper00002733 | enriched, WBPaper00029359; WBPaper00037950
- znf-207 (BED-type domain-containing protein): WBPaper00051282
- gly-2: WBPaper00005377 | enriched, WBPaper00037950
- rnf-113: WBPaper00029055; WBPaper00038444
- arr-1: WBPaper00025173
- npr-29: WBPaper00061878
- sad-1: WBPaper00004523 | enriched, WBPaper00029359
- cdh-4: WBPaper00057287 | enriched, WBPaper00029359
- ncam-1: WBPaper00059984
- fmi-1: WBPaper00037648; WBPaper00040906; WBPaper00041941; 1 more
- ccb-2: WBPaper00040141
- fmo-4: WBPaper00052994
- lin-2: WBPaper00060988
- kpc-1 (Furin-like protease kpc-1): WBPaper00044031; WBPaper00045044
- lin-14 (Protein lin-14): WBPaper00001468
- sin-3: WBPaper00029394
- dma-1: partial, WBPaper00040470
- snt-3: WBPaper00061027
- nra-4: WBPaper00034730 | enriched, WBPaper00029359
- ags-3 (Activator of G protein signaling;TPR_REGION domain-containing protein;Tetratricopeptide repeat protein 28): WBPaper00040078 | enriched, WBPaper00029359; WBPaper00037950
- egl-20: WBPaper00054967 | partial, WBPaper00054967
- sms-1: WBPaper00050246 | enriched, WBPaper00037950
- cnx-1: WBPaper00026928; WBPaper00031857
- smo-1: WBPaper00024467
- srj-38: partial, WBPaper00053510
- flp-18: WBPaper00042376 | enriched, WBPaper00037950
- srz-103: WBPaper00060815
- nck-1 (NCK (Non-Catalytic region of tyrosine Kinase) adaptor protein family): WBPaper00038275 | enriched, WBPaper00029359
- unc-11: WBPaper00003600
- ins-6: WBPaper00004623
- reps-1: WBPaper00044183
- hbl-1: WBPaper00005909; WBPaper00036215
- lev-9: WBPaper00035247
- daf-1: WBPaper00004282; WBPaper00055330
- trpa-1: WBPaper00029313
- rnp-9: WBPaper00045542
- ptrn-1: WBPaper00044914
- eva-1: WBPaper00031043; WBPaper00038444
- let-7 (ncRNA): WBPaper00041775
- hsp-16.41 (Heat shock protein Hsp-16.41): WBPaper00001497
- unc-69: WBPaper00027646 | enriched, WBPaper00037950
- rcan-1: WBPaper00005829; WBPaper00050471
- unc-18: WBPaper00066722
- ser-4: WBPaper00041535 | enriched, WBPaper00037950
- trxr-2: WBPaper00041336
- bec-1: WBPaper00026705 | enriched, WBPaper00029359
- sri-5 (Serpentine Receptor, class H;Serpentine Receptor, class T): WBPaper00053510
- aex-2: WBPaper00032261 | enriched, WBPaper00037950
- nlp-22: WBPaper00044546
- atgl-1: WBPaper00060484
- nid-1: WBPaper00003979
- iars-1: WBPaper00005281
- clp-4: WBPaper00040962
- madd-4: WBPaper00040335; WBPaper00045348; WBPaper00065118
- vab-2 (Ephrin RBD domain-containing protein): WBPaper00003843
- paqr-2: WBPaper00039827 | enriched, WBPaper00029359
- max-2: WBPaper00028729
- atx-3: WBPaper00029047
- mig-14: WBPaper00045530
- hsp-16.1: WBPaper00001497
- clh-2: WBPaper00003797; WBPaper00004423 | enriched, WBPaper00037950
- unc-5: WBPaper00005582
- mir-34: WBPaper00050488
- molo-1: partial, WBPaper00041475
- csnk-1: WBPaper00065304
- vrk-1: WBPaper00035100
- sir-2.1: WBPaper00035442
- hic-1: WBPaper00055660
- twk-40: WBPaper00064001
- gar-3: WBPaper00044110
- unc-63: WBPaper00024530; WBPaper00027611
- rimb-1: WBPaper00057348
- fkb-6: WBPaper00030836
- rib-1: WBPaper00050624
- rab-6.2: WBPaper00040563 | enriched, WBPaper00029359
- pmk-2: WBPaper00046439 | enriched, WBPaper00037950
- syd-2: WBPaper00025084
- ddx-23: WBPaper00048898
- acr-2: WBPaper00042164
- unc-4: partial, WBPaper00029055
- unc-64: WBPaper00003101
- fmo-5: WBPaper00052994
- hmg-1.1: WBPaper00027683
- nhr-3: WBPaper00029055; WBPaper00031532
- unc-104: WBPaper00004704; WBPaper00049242 | enriched, WBPaper00029359
- lron-14: enriched, WBPaper00029359 | partial, WBPaper00040470
- mbl-1 (Muscleblind-like protein): WBPaper00040749; WBPaper00066410 | uncertain, WBPaper00032367
- wsp-1: WBPaper00036309
- vms-1: WBPaper00037927
- ceh-13: WBPaper00005094; WBPaper00032330; WBPaper00041920; 1 more
- wdr-20: WBPaper00044602
- C05G5.1: WBPaper00029055; WBPaper00038444
- vab-3: WBPaper00029055; WBPaper00042262
- twk-7: WBPaper00049960
- pdk-1: WBPaper00003568
- str-250 (Seven TM Receptor): WBPaper00053510
- chd-3: WBPaper00004491; WBPaper00037765
- unc-29: WBPaper00024414
- nhr-15 (Nuclear Hormone Receptor family): uncertain, WBPaper00029055
- nhr-40: WBPaper00028428 | partial, WBPaper00028428
- str-143: uncertain, WBPaper00053510
- exoc-7: WBPaper00040841
- pad-2: WBPaper00024260
- unc-119: WBPaper00002306; WBPaper00002632; WBPaper00054879 | enriched, WBPaper00029359; WBPaper00037950
- mig-17: WBPaper00031003
- snt-1: WBPaper00001750
- nhx-5: WBPaper00005421
- mir-87: WBPaper00036050
- unc-36: WBPaper00045731
- shn-1: WBPaper00006456
- nep-21: WBPaper00004584; WBPaper00061878
- icd-1: WBPaper00006037
- ric-19: WBPaper00004371 | enriched, WBPaper00037950
- drp-1: WBPaper00003790
- fozi-1: WBPaper00002318
- bkip-1 (BK channel Interacting Protein): WBPaper00037877
- itr-1: WBPaper00003819
- hid-1: WBPaper00005281; WBPaper00037804
- ctn-1: WBPaper00037625
- adt-1: WBPaper00005189
- fkh-9: WBPaper00005730
- ife-4: WBPaper00024654
- bigr-1: WBPaper00050523
- lin-7: WBPaper00060988
- seb-3: WBPaper00041356
- nab-1: WBPaper00028874
- glp-1: WBPaper00041920
- vem-1: WBPaper00024484
- mfsd-6: WBPaper00046944 | enriched, WBPaper00037950
- pcm-1: WBPaper00032321
- ins-1: WBPaper00004623; WBPaper00042184 | enriched, WBPaper00037950
- unc-129: WBPaper00027076
- unc-1: WBPaper00004649 | enriched, WBPaper00037950
- acy-1: WBPaper00003207
- sptf-3: WBPaper00027683; WBPaper00029055
- dlc-1: WBPaper00039784
- smp-1: WBPaper00025240
- iglr-1: WBPaper00040470
- nhr-66: WBPaper00060702
- plr-1: WBPaper00044679
- ced-10: WBPaper00005004
- nape-1: WBPaper00038417; WBPaper00046049
- seu-1: WBPaper00030970
- lin-39: WBPaper00032330 | enriched, WBPaper00029359 | partial, WBPaper00029055
- cca-1: WBPaper00025210; WBPaper00050728
- ntc-1: WBPaper00041683
- ins-22: WBPaper00004623
- sams-1: WBPaper00038215
- dve-1: partial, WBPaper00029055
- snb-1: WBPaper00003641 | enriched, WBPaper00029359; WBPaper00037950
- cav-1: WBPaper00054796
- hst-2: WBPaper00024916
- amph-1: uncertain, WBPaper00035466
- egl-9: WBPaper00040649
- unc-40 (Netrin receptor unc-40): WBPaper00059670
- ric-4: WBPaper00006136
- rad-23: WBPaper00048699
- cdc-25.2: WBPaper00050501
- lis-1: WBPaper00004895
- djr-1.2: WBPaper00041086
- unc-17: WBPaper00001770
- arf-6 (ADP-ribosylation factor 6): WBPaper00024631
- lin-11: enriched, WBPaper00029359; WBPaper00037950 | partial, WBPaper00029055
- unc-49: WBPaper00005798
- ncx-3: WBPaper00043925
- let-23: WBPaper00060988
- klc-2: partial, WBPaper00024617
- lev-10: WBPaper00064181
- klp-11: WBPaper00003466
- lin-41: WBPaper00027076
- lin-10: WBPaper00003566; WBPaper00060988
- sng-1: WBPaper00004838 | enriched, WBPaper00037950
- F16B4.4: uncertain, WBPaper00036040
- ppfr-1: WBPaper00036050
- unc-62: WBPaper00032952; WBPaper00035102; WBPaper00042092; 1 more
- mig-15: WBPaper00005218
- kin-19: WBPaper00037838 | enriched, WBPaper00029359
- daf-8: WBPaper00035610
- sod-1: WBPaper00050982
- hsp-16.2: WBPaper00001497 | enriched, WBPaper00037950
- abl-1: WBPaper00024301
- xbx-6: WBPaper00025129
- daf-4: WBPaper00002915
- gly-18: WBPaper00048465
- ceh-12: partial, WBPaper00029055
- unc-116: partial, WBPaper00024617
- ptp-1: WBPaper00005184
- scc-1: WBPaper00005937
- zyg-8: WBPaper00041513
- gck-3: uncertain, WBPaper00030813
- asna-1: WBPaper00002318
- ubc-25: WBPaper00005882
- arl-1: WBPaper00024631
- skp-1 (mammalian SKIP (Ski interacting protein) homolog): WBPaper00005345
- cank-26: WBPaper00024994
- rict-1: WBPaper00032936
- glb-3: WBPaper00032254; WBPaper00064843
- vab-1: WBPaper00035407
- D2007.2: WBPaper00061878
- oig-4: WBPaper00038066
- aakg-3: WBPaper00031003
- unc-9: enriched, WBPaper00037950 | partial, WBPaper00027055
- prkl-1: partial, WBPaper00040178
- efl-3: WBPaper00038399
- T14B1.1: WBPaper00027076
- bir-1: WBPaper00005345
- ant-1.4: WBPaper00031899
- F53E10.6: uncertain, WBPaper00036040
- crb-3: WBPaper00046449
- gei-8: WBPaper00042128
- eor-2: WBPaper00024373
- daf-18: WBPaper00035407; WBPaper00041458
- avr-15: partial, WBPaper00002920
- hsp-16.48: WBPaper00001497
- mab-23: partial, WBPaper00005463
- mec-3 (Mechanosensory protein 3): partial, WBPaper00001237
- ppk-1: WBPaper00029345 | enriched, WBPaper00029359
- sel-2: WBPaper00005281; WBPaper00028987
- dmsr-2 (G-protein coupled receptors family 1 profile domain-containing protein): WBPaper00061878 | enriched, WBPaper00037950
- tax-6: WBPaper00005483 | enriched, WBPaper00029359
- let-70: WBPaper00002501
- kin-29: WBPaper00025090
- casy-1: WBPaper00053832 | enriched, WBPaper00029359; WBPaper00037950 | uncertain, WBPaper00053832
- cle-1: WBPaper00004615; WBPaper00067349
- ifb-1: WBPaper00006137
- madf-11: WBPaper00006194
- acs-4: WBPaper00046981
- sec-6: WBPaper00040841
- clp-7: WBPaper00040962
- unc-31: WBPaper00064629
- W05H12.1: WBPaper00029055 | enriched, WBPaper00029359; WBPaper00037950
- slo-1: WBPaper00040459
- nnt-1: WBPaper00005552 | enriched, WBPaper00029359
- efn-4: WBPaper00049274
- calm-1: WBPaper00041824
- ehs-1: WBPaper00004812
- kqt-1: uncertain, WBPaper00025059
- K08C7.4: WBPaper00061405
- ins-17: WBPaper00041709; WBPaper00042184; WBPaper00045974
- myrf-1: WBPaper00040293
- rbf-1: WBPaper00004976
- sta-1: WBPaper00027021; WBPaper00028315; WBPaper00029055 | enriched, WBPaper00029359
- pxf-1 (Rap guanine nucleotide exchange factor;Rap guanine nucleotide exchange factor 2): WBPaper00024891; WBPaper00064955
- ncx-4: WBPaper00043925
- arrd-6: WBPaper00005281
- klp-4 (Kinesin motor domain-containing protein): WBPaper00041360
- rbm-5: WBPaper00055364
- eat-20: partial, WBPaper00003907
- K09A9.6: WBPaper00031003 | enriched, WBPaper00029359
- ceh-22: WBPaper00005167; WBPaper00027082
- ins-23: WBPaper00004623
- unc-76: WBPaper00002751 | enriched, WBPaper00037950
- cwn-1: WBPaper00045644
- pxn-1: WBPaper00046086
- glb-1: uncertain, WBPaper00032254
- mab-9: uncertain, WBPaper00003958
- fan-1: uncertain, WBPaper00029055
- dgn-1: WBPaper00027321
- prps-1: WBPaper00056826
- lev-1: WBPaper00027089
- ins-18: WBPaper00042184 | enriched, WBPaper00037950
- dbl-1: WBPaper00003401; WBPaper00041590
- snf-11: WBPaper00024600
- unc-13: WBPaper00004750
- uev-1: WBPaper00037956
- arf-1: WBPaper00024631 | enriched, WBPaper00029359
- sax-7: WBPaper00004840; WBPaper00026686; WBPaper00032183; 1 more
- tra-3: WBPaper00040962
- gtr-1: WBPaper00042213
- cnd-1: WBPaper00059932
- dyn-1: WBPaper00003275 | enriched, WBPaper00029359
- gop-1: WBPaper00051130
- glb-33: WBPaper00032254; WBPaper00046434
- ncs-2: WBPaper00061749; WBPaper00061878
- arf-5: WBPaper00024631
- tba-2: WBPaper00050344
- lron-5: WBPaper00040470
- let-418 (Protein let-418): WBPaper00037765
- itsn-1: WBPaper00031112
- ser-1: WBPaper00025145 | enriched, WBPaper00037950
- clp-1: WBPaper00040962 | enriched, WBPaper00029359
- nhr-80: WBPaper00038251
- cdh-3: WBPaper00057287
- unc-115: WBPaper00004523
- ace-2: WBPaper00006040
- odr-2: WBPaper00004498; WBPaper00027089 | enriched, WBPaper00037950
- glb-6: WBPaper00032254 | enriched, WBPaper00037950 | partial, WBPaper00005281
- apl-1: WBPaper00046969
- C46E10.8: WBPaper00029055; WBPaper00035549
- cah-1 (Alpha-carbonic anhydrase domain-containing protein;Putative carbonic anhydrase-like protein 1): WBPaper00038260 | enriched, WBPaper00037950
- elo-2: WBPaper00005728
- cnb-1: WBPaper00005483 | enriched, WBPaper00037950
- atx-2: WBPaper00004612
- hlh-11: WBPaper00035331
- mir-80: WBPaper00044166
- mab-20: partial, WBPaper00003939
- klp-20: WBPaper00065085
- nape-2: WBPaper00046049
- akt-1: WBPaper00059121
- puf-9: WBPaper00029255
- lin-4: WBPaper00041184
- ceh-38: WBPaper00003098
- fbxa-64: WBPaper00031003
- gsa-1: WBPaper00002824; WBPaper00002864
- drr-2: WBPaper00036246
- lron-6: partial, WBPaper00040470
- pck-1: WBPaper00059520
- exc-7: WBPaper00003609; WBPaper00058767
- rskd-1: WBPaper00005281
- mfb-1: WBPaper00024548 | enriched, WBPaper00037950
- ppk-3: partial, WBPaper00027709
- rhgf-2: partial, WBPaper00040835
- tbb-1: WBPaper00050344
- mir-86: partial, WBPaper00036050
- phm-2: WBPaper00056538
- aman-2: WBPaper00027768
- lam-3: partial, WBPaper00006014
- hda-4: WBPaper00005287
- sdn-1: WBPaper00024413; WBPaper00051317
- unc-73: WBPaper00026785
- ari-1.1: WBPaper00027075
- ida-1: WBPaper00004518 | enriched, WBPaper00029359; WBPaper00037950
- kcc-1: WBPaper00035082
- riok-1: WBPaper00045385
- cmk-1: WBPaper00054879 | enriched, WBPaper00029359; WBPaper00037950
- unc-10: WBPaper00004891 | enriched, WBPaper00029359
- ebax-1: WBPaper00044158
- alg-2: WBPaper00040911
- cdc-25.4: WBPaper00050301
- srx-113: uncertain, WBPaper00060815
- pezo-1: WBPaper00062168
- daf-16 (Forkhead box protein O): partial, WBPaper00029055; WBPaper00042262
- rabx-5: WBPaper00060348
- hpo-30: WBPaper00043988
- rab-10 (Ras-related protein Rab-10): WBPaper00027018
- nlp-19: WBPaper00004975
- gld-1: WBPaper00044501
- unc-53: WBPaper00032514 | enriched, WBPaper00029359
- gly-13: WBPaper00003352
- tba-1: WBPaper00050344
- lim-6: enriched, WBPaper00037950 | partial, WBPaper00029055
- ZK643.5: partial, WBPaper00002318

Genes expressed here: WBPaper00004623; WBPaper00042184 (5):
ins-5, ins-8, ins-7, ins-3, ins-4

Genes expressed here: WBPaper00027104 (4):
ttx-7 F08D12.7 rbc-1 npr-16

Genes expressed here: WBPaper00029055 (89):
ccch-3, egl-5, ceh-81, lsy-2, hmg-20, sea-1, R53.5, ceh-79, pop-1, ceh-43, irx-1, ref-2, atf-2, ceh-90, die-1, ceh-74, hmg-5, zip-5, mab-5, php-3, nfya-1, znf-782, oma-2, Y116A8C.19, ceh-44,
sprp-4, atg-4.1, ceh-62, ceh-24, ceh-18, nhr-56, cey-3, nhr-156, ceh-88, T27A8.2, Y116A8C.20, aptf-4, dct-13, ctnb-1, pole-3, hmbx-1, daf-19, mex-5, npr-21, ceh-5, ceh-9, mdl-1, dhhc-10, nhr-62, nhr-133,
F37B4.10, ztf-25, egl-38, hmg-4, nhr-213, tlp-1, nhr-237, ceh-2, ceh-20, ceh-91, attf-6, nob-1, tra-4, dmd-9, efl-2, ztf-17, oma-1, ceh-85, ztf-18, fkh-2, ceh-17, egl-18, ceh-49, secs-1, ccch-2,
ceh-57, tbx-39, ceh-41, ceh-39, ceh-10, moe-3, lsy-27, ceh-14, F58G1.2, nhr-123, mgl-2, mep-1, ztf-22, rcat-1

Genes expressed here: WBPaper00029055 | enriched, WBPaper00029359 (7):
lim-4, ceh-48, alr-1, nhr-183, R07G3.8, zag-1, nhr-47

Genes expressed here: WBPaper00029055 | enriched, WBPaper00037950 (5):
ceh-58, dmd-5, lim-7, mls-2, tag-68

Genes expressed here: WBPaper00031532 (4):
- C50F4.4 (COMM domain-containing protein)
- K10B2.4 (Protein Asterix)
- lig-4 (DNA ligase IV)
- madf-10 (MADF domain-containing protein)

Genes expressed here: WBPaper00032254 | enriched, WBPaper00037950 (11):
- glb-10 (Globin domain-containing protein)
- glb-18 (Globin domain-containing protein)
- glb-22 (GLOBIN domain-containing protein;Globin domain-containing protein)
- glb-23 (Globin domain-containing protein)
- glb-24 (Globin domain-containing protein)
- glb-25 (Globin domain-containing protein)
- glb-27 (Globin domain-containing protein)
- glb-29 (Globin domain-containing protein)
- glb-32 (Globin domain-containing protein)
- glb-4 (GLOBIN domain-containing protein)
- glb-9 (Globin domain-containing protein;Globin-like protein 9)

Genes expressed here: WBPaper00032254 (8):
- glb-21 (Globin domain-containing protein)
- glb-30 (Globin domain-containing protein)
- glb-11 (GLoBin related)
- glb-20 (GLOBIN domain-containing protein)
- glb-5 (Globin domain-containing protein)
- glb-17 (Globin domain-containing protein)
- glb-13 (Globin-related protein glb-13)
- glb-28 (Globin domain-containing protein)

Genes expressed here: WBPaper00036040 (4):
ebp-2 Y43F8B.2 C02E7.6 ape-1

Genes expressed here: WBPaper00038444 (13):
T10B11.6, cbpl-1, lgg-1, Y40B1B.7, dnc-2, prmt-1, nlg-1, har-1, rsbp-1, W09C5.1, mlc-3, F37H8.5, otub-1

Genes expressed here: WBPaper00038444 | enriched, WBPaper00029359 (7):
aldo-1, bcat-1, cwc-15, F13B12.1, gid-8, rtfo-1, yop-1

Genes expressed here: WBPaper00042184 (11):
daf-28 ins-10 ins-11 ins-15 ins-26 ins-30 ins-32 ins-34 ins-35 ins-36 ins-38

Genes expressed here: WBPaper00042262 (4):
- attf-4 (AT hook-containing protein attf-4)
- fkh-7 (Fork-head domain-containing protein)
- pqn-21 (C2H2-type domain-containing protein)
- ztf-26 (C2H2-type domain-containing protein)

Genes expressed here: enriched, WBPaper00029359 (322):
idhb-1, nstp-4, sod-3, sqst-1, T09F3.2, Y54G11A.7, kdin-1, hel-1, erp-44.1, dis-3, pgp-2, xnp-1, rhr-1, vha-16, ZK792.4, atf-6, mask-1, dsh-1, K04F10.2, F35A5.8, unc-98, semo-1, dnj-7, dyf-11, gspd-1,
C08B6.8, rer-1, ceh-33, kin-18, isp-1, acdh-11, vps-13A, W08F4.3, idpp-12, gpa-10, bris-1, tiar-1, ost-1, stn-1, folt-1, abt-4, pmp-5, pqbp-1.1, atp-1, mkk-4, serp-1.1, ntl-2.1, nhr-63, rpl-17, eif-3.E,
Y43F4A.1, unc-57, best-24, lip-1, atn-1, acl-8, clp-9, T12A2.3, C32F10.8, phy-2, dlat-1, rnf-145, pat-12, ppk-2, hlh-1, tns-1, clic-1, trmt-10C.2, mgrn-1, slo-2, pat-10, unc-89, eif-3.B, egli-1, Y54G2A.18,
B0280.7, nas-25, tmed-10, trhr-1, unc-78, W01A11.1, lrp-2, flwr-1, tdo-2, nhr-219, kars-1, Y47G6A.7, vps-45, dgk-4, idha-1, T22C1.6, tent-5, Y82E9BR.3, usp-39, haf-7, sup-12, rpsa-1, pcca-1, phac-1, kel-3,
frm-4, T04B2.3, unc-94, mtss-1, hrg-13, gpd-2, mrpl-16, gid-1, crim-1, osm-1, pgm-1, nhr-58, ife-2, maea-1, mrp-5, plc-1, epn-1, haly-1, unc-101, ketn-1, C03A3.2, enol-1, C17H11.6, F11F1.1, bbs-2,
let-721, bet-1, C05D11.5, tig-2, dnj-11, mvk-1, rpt-3, cct-2, copb-1, mksr-1, sdha-1, frl-1, hmg-11, rpl-23, snr-5, gpc-1, amt-3, F20D6.11, vha-13, grd-10, myo-5, asm-1, F07B7.13, sre-6, F09E5.3,
tre-2, fbl-1, ldb-1, mrps-17, epc-1, R11F4.1, rbm-39, Y75B7AR.1, Y32H12A.1, ptr-19, nex-2, grd-13, mdt-8, rpm-1, mec-4, atp-2, sti-1, adss-1, T22D1.3, mce-1, rgl-1, cbp-1, glna-2, vdac-1, T04A6.1,
T09B4.8, nol-6, C50D2.2, rps-23, Y59C2A.2, F09G2.8, rsp-8, rap-2, lgc-34, rbm-28, myo-2, tin-44, sft-4, ndua-5, vig-1, rpl-19, nhr-41, ajm-1, xbx-1, hmg-1.2, stdh-1, hsp-110, alh-6, Y69A2AR.18, anmt-1,
nrd-1, atg-18, pak-2, cfim-1, eif-3.L, gpx-5, F46H5.4, mlp-1, tceb-3, F35D11.3, mrpl-20, unc-54, btbd-10, srh-11, sams-3, nucb-1, ttm-5, anp-1, C50D2.7, F10E7.5, mthf-1, pkn-1, pld-1, ceh-23, nhl-1,
rpl-38, sec-61.G, mig-38, agr-1, pptr-2, cerk-1, tsp-8, srlf-1, ift-20, gdh-1, mrpl-40, gsp-2, abts-1, vha-15, larp-1, nath-10, rund-1, tsg-101, par-1, dct-6, mboa-1, copa-1, eat-17, pdhb-1, miz-1,
pat-3, hpo-11, sma-2, unc-52, sir-2.2, gfat-1, cyn-7, tbc-11, vha-12, erd-2.1, grd-14, lin-1, gana-1, let-756, got-1.2, R07E5.7, Y73F4A.2, Y32H12A.8, let-92, R53.4, F19B6.1, uig-1, ttyh-1, rpl-18A, gck-2,
twk-6, ccch-1, sfxn-1.5, cul-3, nhr-226, mtr-4, bltp-2, col-129, scav-3, exp-2, nekl-3, ddr-2, metl-1, ipp-5, vit-6, tpa-1, Y73E7A.3, tre-3, ifc-2, cnnm-3, unc-26, cpna-2, K10B3.1, ngp-1, pccb-1,
dyla-1, csn-5, atg-16.1, let-2, F52D10.2, tsn-1, eif-3.H, qua-1, cdf-1, tag-243, lim-8, fubl-1, rpl-32, cap-1, siah-1, C27D8.4, zipt-17, adk-1, let-19, add-1, fhod-1, tbc-10

Genes expressed here: enriched, WBPaper00029359; WBPaper00037950 (11):
- acr-15 (Acetylcholine receptor subunit alpha-type acr-15)
- snt-4 (C2 domain-containing protein)
- egl-3 (Neuroendocrine convertase 2)
- mtl-1 (Metallothionein-1)
- ccdc-149 (Coiled-coil domain-containing protein 149)
- ptl-1 (Microtubule-associated protein)
- rgef-1 (Ras guanyl-releasing protein 3)
- pdfr-1 (Calcitonin receptor-like protein 1)
- ptb-1 (RRM domain-containing protein)
- lgc-37 (Ligand-Gated ion Channel)
- rpy-1 (43 kDa receptor-associated protein of the synapse homolog)

Genes expressed here: enriched, WBPaper00037950 (598):
H35B03.1, nssp-68, glr-6, F46C5.4, F54C9.7, hlh-10, rgs-4, F41E6.1, nlp-5, K06A4.2, glr-2, npr-25, nssp-53, acr-6, Y43F8C.3, sprr-2, F53C3.6, Y73C8B.1, mod-1, dpy-14, nssp-19, lips-15, mtpn-1, F10D11.3, F22B5.4,
sto-4, T01C1.4, nlp-1, Y68A4B.3, nlp-14, scrm-3, lep-2, dmsr-8, nssp-44, K10G9.2, C53C7.5, K03D3.2, ceh-8, T10B5.4, flp-25, T04C9.1, H23N18.6, F47D12.3, Y55F3AM.9, srsy-2, col-133, nssp-74, hot-4, aptf-1, F57B1.5,
nssp-62, nssp-43, C17H12.10, gst-40, F35H12.1, ZK721.3, C08G9.1, E02A10.3, Y54G2A.16, nca-2, elo-8, ins-28, C15A11.4, cka-2, nlp-91, ZC404.1, dop-1, R01H2.7, stg-1, C06E7.2, cah-6, ZK669.3, C38C3.6, ZC449.4, K10C9.1,
C17E4.10, C56G2.4, F56F10.2, R08D7.5, C07D10.5, glb-2, K02F2.5, T21B4.15, K07D4.4, T19C4.5, Y44A6D.6, W05E10.2, C36C5.12, jkk-1, W05H12.2, col-169, shw-1, F11C1.7, F29A7.4, dod-3, col-176, M176.5, B0205.14, nlp-10, exh-1,
D1081.4, ben-1, cho-1, fax-1, ceh-32, tyra-2, W02C12.2, flp-24, C05D12.7, F53C3.3, nmad-1, B0416.3, H10D18.5, C25G4.2, F58H1.7, R05D8.11, cal-4, C10E2.5, R11A5.3, nssp-60, best-21, C36C5.15, acr-18, grk-2, nmr-2,
nssp-84, F19C6.3, F26F2.5, C45G9.14, col-170, oig-1, lgc-53, F45E1.4, frpr-5, exc-9, Y49G5A.1, col-162, col-160, hot-9, nlp-46, nanp-1, frpr-21, F38B6.6, gab-1, W01A11.7, magu-3, R02F2.1, lgc-4, tkr-3, pals-32,
acr-24, npr-3, C17F4.8, cyp-32B1, K08E7.6, ZK813.4, W07A12.8, nlp-53, ckr-1, D2023.3, dhs-17, K10C8.4, C36C5.14, glr-4, sre-14, C54G4.5, Y44A6D.7, nlp-11, CD4.1, W09C5.9, lgc-38, nlp-58, flp-7, gnrr-4, nssp-51,
egl-21, nssp-82, sprr-3, dyrb-1, F02C12.3, snt-7, acc-1, nssp-87, Y17G7B.22, atln-2, nlp-21, cutl-15, frpr-14, T28A11.5, flp-9, npr-4, lido-15, nssp-65, snn-1, C02B8.3, R07B1.11, C16D9.9, F36D4.4, F32G8.3, M04C7.3,
dop-5, sol-1, dmsr-4, Y41D4B.24, R06C1.6, neto-1, F28E10.1, B0294.3, C37A5.11, nlp-9, flp-16, T28B11.1, arrd-16, F07A5.4, blos-2, lron-13, F48G7.4, btbz-2, F02A9.7, F23A7.3, lite-1, gpa-7, F09B9.5, marc-4, rab-3,
Y41E3.7, nlp-68, jip-1, M162.5, T28B8.1, T14B4.8, F36D4.1, nssp-7, ncs-6, T06F4.1, F36H9.7, npr-13, acy-2, C31H5.4, trp-1, ceh-6, acr-9, W08F4.11, T26E3.10, H14E04.3, cpx-1, ugt-50, F16C3.1, rig-5, F22F1.3,
cah-2, Y106G6G.2, F35H12.6, F49C12.2, lgc-50, nssp-79, Y48C3A.5, lgc-47, nlp-99, F45H10.5, atg-3, pdl-1, mcp-1, nlf-1, T23G7.3, zig-8, C36B7.3, nlp-64, F55C10.5, Y54G2A.11, egl-36, T28C6.3, fbxa-153, syd-1, H01G02.3,
nssp-81, sto-5, flp-5, lgc-40, kvs-2, acr-16, F40A3.4, dct-1, ilcr-1, sde-2, gpa-2, C15C8.5, dmsr-5, F36G3.3, tkr-1, che-13, ppm-1.H, F08F3.1, F49E12.7, nssp-23, T05C12.11, T28C6.5, ZC196.4, F58H1.5, ZK1307.7,
lury-1, F47B10.8, F14D7.8, gst-11, flp-11, gpa-14, stg-2, hot-5, F20C5.6, F40A3.7, col-12, Y23H5B.2, fbxa-222, F33D11.1, C30F12.3, sto-6, glb-19, C44H4.8, F43E2.6, lact-1, F32A7.8, jnk-1, nssp-8, nlp-8, C54E4.1,
npr-35, fkh-10, T15H9.5, sbt-1, kvs-3, nspe-6, caap-1, rab-37, Y52B11A.4, lgc-54, F53G12.8, dhc-4, C03H5.6, H10E21.5, svh-5, flp-19, glc-4, set-11, lec-12, tmem-132, nlp-57, F55D10.4, nssp-22, C35E7.11, nlp-17,
Y57G11C.46, pag-3, npr-42, daf-14, pcdr-1, nssp-42, acr-20, C18H7.1, fox-1, cex-1, F59A6.2, F35G2.5, acr-3, nssp-88, F58E2.2, nlp-13, C08G5.7, zipt-13, ast-1, tsct-1, K03A1.4, T28A11.4, Y67A10A.7, C54D10.10, Y57G11C.52,
nrsn-1, F43G6.8, R07A4.2, pde-3, fipr-15, F20D6.8, unc-3, dmsr-6, nssp-77, R13H4.5, W03C9.5, ZC266.1, F26F12.3, nlp-15, hot-7, ZK652.8, nfki-1, ntr-2, F54E4.3, M03C11.1, C46H11.10, F32D8.15, C35D6.4, flp-26, ckk-1,
nssp-64, calf-1, dmsr-7, Y53F4B.12, prhg-1, F07H5.7, AH9.4, snet-1, sphr-1, flp-21, ptrg-1, R12B2.8, nssp-78, F26F12.8, R12G8.1, adt-3, C14A11.2, T13F2.9, F53B7.4, F15G9.1, hot-3, kcnl-4, rabi-1, daf-37, frpr-4,
tiam-1, T19D7.5, qui-1, fbxa-152, sprr-1, glb-15, T04F8.3, C33B4.4, apt-9, nlp-66, nssp-70, col-159, C39F7.1, B0228.6, M7.8, B0034.2, F23H12.7, glb-31, C35D10.12, nlp-82, cab-1, mec-12, nlp-101, C18H9.5, klu-1,
F53F8.6, tab-1, unc-42, F46G11.4, fbxc-41, Y9C12A.1, C05C12.6, mrps-11, C11H1.7, C50C3.5, C29H12.6, frpr-7, nlp-41, nlp-59, B0024.3, frm-8, ZK742.6, C37C3.11, pals-25, twk-17, col-96, M7.12, F02A9.1, nssp-15, Y43C5A.3,
C10C6.7, W05E10.5, F55C12.4, nlp-79, anat-1, zig-5, lgc-52, C18A3.7, M03B6.1, C50D2.6, egl-23, lhpp-1, F43E2.11, T26H5.10, aptf-2, ZK622.5, ccb-1, ceh-27, npr-43, nlp-47, nmr-1, F09G8.5, F10E7.9, irk-3, unc-30,
lgc-39, tag-180, hil-1, glc-3, ZK1320.13, ZC487.1, bug-1, nlp-62, C23H3.9, F45E1.2, C16E9.2, AH9.6, glr-3, szy-2, C04E6.7, nssp-33, flp-14, T05C1.2, tom-1, ZC443.4, ZK185.2, F46C5.7, T28H10.1, ncs-5, D1005.6,
tdc-1, DH11.5, Y46G5A.34, dyb-1, F53C3.4, octr-1, aex-6, srg-69, mihp-2, col-156, tbc-18, lmd-3, pghm-1, nlp-4, ubc-21, tbc-8, F23C8.13, F10E9.10, H04M03.12, arrd-5, mgl-1, Y51H7C.3, col-145, fbxa-24, Y41C4A.17,
col-146, bath-9, irg-5, nhr-71, col-101, npr-32, nlp-89, C09E7.10, sue-1, C07D8.5, F55G11.1, F39H12.3, Y77E11A.16, nlp-56, T10G3.8, flp-22, F18E9.1, T04C12.7, Y75B8A.33, unc-16, F57G8.7, Y47D7A.15, nssp-40, C04F5.2, col-137,
istr-1, C25H3.10, B0361.4, M05B5.3, nhr-67, T28A11.19, kvs-1, F59B8.1, ZK287.1, dmsr-1, C18D11.6, deg-1, C05E11.3, K01A12.3, C54E10.6, F53C3.5, elks-1, C31H5.5, acr-21, nlp-61, B0207.10, glr-5, rgs-1

Structure: ventral nerve cord
a large process bundle that runs along the vental mid-line extending from the ventral region of the nerve ring.
Identifier: WBbt:0005829
Parent terms: is a Anatomy; part of somatic nervous system
